Organism: Homo sapiens
Source: TransmiR v3, ChIP-seq

Level 1: binding at a predicted promoter (3):
- hsa-mir-12136
- hsa-mir-30a
- hsa-mir-5188

Level 2: binding at a promoter supported by high-throughput data (1):
- hsa-mir-4485

Transcription factor: RPA2 (replication protein A2)
